# learned vocalization behavior

Organism: Homo sapiens
Source: Gene Ontology annotations
Aspect: biological process
Evidence codes: IGI genetic interaction

A vocalization behavior that is the result of learning.

Genes annotated directly (3):
- DCANP1 (dendritic cell associated nuclear protein 1): involved in, IGI with TIFAB, NEUROG1 PMID:23419067
- NEUROG1 (neurogenin 1): involved in, IGI with TIFAB, DCANP1 PMID:23419067
- TIFAB (TIFA inhibitor): involved in, IGI with DCANP1, NEUROG1 PMID:23419067

Identifier: GO:0098583
Parent terms: is a vocalization behavior; is a learned vocalization behavior or vocal learning
